10-formyltetrahydrofolate biosynthetic process
Gallus gallus, Gene Ontology annotations

The chemical reactions and pathways resulting in the formation of 10-formyltetrahydrofolate, the formylated derivative of tetrahydrofolate.

Identifier: GO:0009257
Synonyms: 10-formyl-THF biosynthesis; 10-formyl-THF biosynthetic process; 10-formyltetrahydrofolate anabolism; 10-formyltetrahydrofolate biosynthesis; 10-formyltetrahydrofolate formation; 10-formyltetrahydrofolate synthesis
Parent terms: is a 10-formyltetrahydrofolate metabolic process; is a dicarboxylic acid biosynthetic process; is a tetrahydrofolate biosynthetic process
Aspect: biological process
Evidence codes: IBA biological aspect of ancestor; IEA electronic annotation

Genes annotated directly (2):
- MTHFD1 (methylenetetrahydrofolate dehydrogenase, cyclohydrolase and formyltetrahydrofolate synthetase 1): involved in, IEA
- MTHFD1L (methylenetetrahydrofolate dehydrogenase (NADP+ dependent) 1 like): involved in, IBA; IEA
